GO term: postsynaptic septin cytoskeleton
Species: Rattus norvegicus
Database: Gene Ontology annotations
Description: The portion of the septin cytoskeleton contained within the postsynapse.
Identifier: GO:0150050
Parent terms: is a septin cytoskeleton; is a postsynaptic cytoskeleton
Aspect: cellular component
Evidence codes: EXP inferred from experiment; IDA direct assay; IMP mutant phenotype

Genes annotated directly (1):
- Septin7 (septin 7): is active in, EXP (part of glutamatergic synapse; part of hippocampal formation) PMID:28065648; IDA (part of glutamatergic synapse; part of hippocampal formation) PMID:28065648; IMP (part of glutamatergic synapse; part of hippocampal formation) PMID:28065648
